Organism: Drosophila melanogaster
Source: FlyEnrichr library GO Biological Process 2018
Set type: genes annotated to a Gene Ontology biological process

Genes (9):
beta4GalNAcTA, beta4GalNAcTB, botv, CG17065, CG9550, Gnpnat, Mgat3, Oscillin, ttv

Gene list: N-acetylglucosamine metabolic process (GO:0006044)
